Organism: Homo sapiens
Source: Enrichr library Orphanet Augmented 2021
Set type: genes associated with a disease
Resource: http://www.orphadata.org/

Genes (101):
- ACTL6B (actin like 6B)
- ADCY8 (adenylate cyclase 8)
- ADCYAP1R1 (ADCYAP receptor type I)
- ADGRA1 (adhesion G protein-coupled receptor A1)
- AMER2 (APC membrane recruitment protein 2)
- ASTN1 (astrotactin 1)
- ATCAY (ATCAY kinesin light chain interacting caytaxin)
- ATP1B2 (ATPase Na+/K+ transporting subunit beta 2)
- BTBD17 (BTB domain containing 17)
- CACNG5 (calcium voltage-gated channel auxiliary subunit gamma 5)
- CACNG7 (calcium voltage-gated channel auxiliary subunit gamma 7)
- CADM2 (cell adhesion molecule 2)
- CAMKV (CaM kinase like vesicle associated)
- CCDC177 (coiled-coil domain containing 177)
- CELF3 (CUGBP Elav-like family member 3)
- CELF5 (CUGBP Elav-like family member 5)
- CLVS2 (clavesin 2)
- CNTN2 (contactin 2)
- CTNNA2 (catenin alpha 2)
- CTNND2 (catenin delta 2)
- DCC (DCC netrin 1 receptor)
- DCX (doublecortin)
- DPYSL5 (dihydropyrimidinase like 5)
- ELAVL3 (ELAV like RNA binding protein 3)
- ELAVL4 (ELAV like RNA binding protein 4)
- FABP7 (fatty acid binding protein 7)
- FAM181A (family with sequence similarity 181 member A)
- FAT3 (FAT atypical cadherin 3)
- FUT9 (fucosyltransferase 9)
- GAD2 (glutamate decarboxylase 2)
- GAL3ST3 (galactose-3-O-sulfotransferase 3)
- GAP43 (growth associated protein 43)
- GDAP1L1 (ganglioside induced differentiation associated protein 1 like 1)
- GPM6B (glycoprotein M6B)
- GRIA1 (glutamate ionotropic receptor AMPA type subunit 1)
- GRIA2 (glutamate ionotropic receptor AMPA type subunit 2)
- GRIA4 (glutamate ionotropic receptor AMPA type subunit 4)
- GRID2 (glutamate ionotropic receptor delta type subunit 2)
- GRM3 (glutamate metabotropic receptor 3)
- IGLON5 (IgLON family member 5)
- JPH4 (junctophilin 4)
- KCNIP1 (potassium voltage-gated channel interacting protein 1)
- KCNQ2 (potassium voltage-gated channel subfamily Q member 2)
- KIF5A (kinesin family member 5A)
- LHFPL3 (LHFPL tetraspan subfamily member 3)
- LRRC3B (leucine rich repeat containing 3B)
- LRRC55 (leucine rich repeat containing 55)
- LRRTM3 (leucine rich repeat transmembrane neuronal 3)
- LY6H (lymphocyte antigen 6 family member H)
- MMD2 (monocyte to macrophage differentiation associated 2)
- NCAN (neurocan)
- NKAIN3 (sodium/potassium transporting ATPase interacting 3)
- NKAIN4 (sodium/potassium transporting ATPase interacting 4)
- NOL4 (nucleolar protein 4)
- NPAS3 (neuronal PAS domain protein 3)
- NRXN1 (neurexin 1)
- NSG2 (neuronal vesicle trafficking associated 2)
- NXPH1 (neurexophilin 1)
- OPCML (opioid binding protein/cell adhesion molecule like)
- PAK5 (p21 (RAC1) activated kinase 5)
- PCDH8 (protocadherin 8)
- PLPPR1 (phospholipid phosphatase related 1)
- PLPPR5 (phospholipid phosphatase related 5)
- POU3F3 (POU class 3 homeobox 3)
- POU3F4 (POU class 3 homeobox 4)
- PSD2 (pleckstrin and Sec7 domain containing 2)
- PTPN5 (protein tyrosine phosphatase non-receptor type 5)
- PTPRZ1 (protein tyrosine phosphatase receptor type Z1)
- RAB3C (RAB3C, member RAS oncogene family)
- RFX4 (regulatory factor X4)
- RGS8 (regulator of G protein signaling 8)
- RIT2 (Ras like without CAAX 2)
- RND2 (Rho family GTPase 2)
- SALL3 (spalt like transcription factor 3)
- SCG3 (secretogranin III)
- SCRT1 (scratch family transcriptional repressor 1)
- SEMA5B (semaphorin 5B)
- SLC17A6 (solute carrier family 17 member 6)
- SLC32A1 (solute carrier family 32 member 1)
- SLC35F1 (solute carrier family 35 member F1)
- SLITRK1 (SLIT and NTRK like family member 1)
- SLITRK2 (SLIT and NTRK like family member 2)
- SORCS3 (sortilin related VPS10 domain containing receptor 3)
- SOX1 (SRY-box transcription factor 1)
- SOX2 (SRY-box transcription factor 2)
- SOX3 (SRY-box transcription factor 3)
- SRRM4 (serine/arginine repetitive matrix 4)
- ST8SIA3 (ST8 alpha-N-acetyl-neuraminide alpha-2,8-sialyltransferase 3)
- STMN2 (stathmin 2)
- STMN4 (stathmin 4)
- SYT4 (synaptotagmin 4)
- TAGLN3 (transgelin 3)
- TCEAL5 (transcription elongation factor A like 5)
- TMEM132B (transmembrane protein 132B)
- TMEM151B (transmembrane protein 151B)
- TMEM196 (transmembrane protein 196)
- TRAPPC13P1 (trafficking protein particle complex 13 pseudogene 1)
- TTBK1 (tau tubulin kinase 1)
- TTYH1 (tweety family member 1)
- UNC5D (unc-5 netrin receptor D)
- ZDHHC22 (zDHHC palmitoyltransferase 22)

Gene list: Xq21 microdeletion syndrome ORPHA:1435
